Gene set: mmu-miR-1932
Species: Mus musculus
Database: Enrichr library TargetScan microRNA 2017
Set type: predicted targets of a microRNA
Resource: http://www.targetscan.org/

Genes (233):
Pfkfb4, Crhr1, Gpx7, Scgb2a2, Nfix, Kcnq5, Rassf6, Mef2c, Lypd5, Irak2, Cask, Duox2, Fbxo4, Ebf1, Slc22a15, Marchf6, Pcdhac1, Adgrg1, Stc1, Igsf5, Sptbn4, Cpped1, Ascl4, Ube2z, Pcdha12,
Ankrd52, Ovol1, Map2, Bcdin3d, Aldh1a3, Rnd2, Olfml2a, Cacng4, Rab40c, Pcdha3, Irak3, Lmo3, Jmy, Pmch, Lrrc15, Cdo1, Mfng, Nav3, Dnajc18, Phf21b, Grip1, Robo2, Nell2, L2hgdh, Wdr26,
Hcn1, Onecut2, Pmepa1, Pcdha5, Ankrd11, Stmn1, Prps2, Api5, Ppp1r16b, Mbd2, Limk2, Mrps16, Tmem154, Efhd2, Syt16, Ide, Srek1ip1, Igfbp3, Sorcs1, Dhtkd1, Rtl3, Cep19, Serpinh1, Tnfsf10, Ophn1,
Pcdha2, SMIM21, Guca1b, Tmem217, Ncan, Nav2, Dio2, Nkx2-1, Nkd1, Hsbp1l1, Reep2, C22ORF15, Inpp5b, Dmrtb1, Flt1, Trim21, Rhpn1, Rbmxl1, Nptx1, Nacc2, Pcdha7, Aldh3a2, Kpnb1, Pcdha10, Kcnq3,
Lrrc58, Adat2, Nrarp, Ppp2r5c, Mycl, Ccdc6, Plekha2, CNTD2, Pabir3, Ibsp, Tacc1, Tbc1d16, Phf20, Pcdha11, Dexi, Pdlim3, Ccdc28a, Epha7, Foxp4, Otulinl, Kat2a, Xylb, Asph, Rnf138, Nfkbie,
Pdgfc, Epha4, Rad51b, Zhx1, Zic1, Hspb8, Iapp, Rbm24, Atp7b, Osbpl6, Usp33, Pak2, Sel1l3, Etnk1, Plpp5, Tmem25, Cyyr1, Dnm3, Ppp1r12b, Sptb, Cacng8, Ube2l3, Klf7, Fam199x, Ccnd1,
Vangl2, C14ORF180, Srsf6, Rest, Ppp4r1, Pcdha6, Arl4d, Tusc3, Gcsam, Slc32a1, Jade2, Podxl, Rap1gds1, Lsamp, Nr2e1, Grk2, Ark2c, Gpr39, Cmklr1, Fmnl3, Sema3e, Rreb1, Kctd15, Pcdha4, Lef1,
Zfp385a, Lrrc19, Ankrd50, L3mbtl4, Nags, Dock1, D630045J12Rik, Nhsl1, H2aj, Agap3, Pcdhac2, Dlc1, Rfxank, Slamf6, Pcdha1, Coro1c, Pdk4, C1ORF123, Galnt2, Cdkn2b, Klf12, Pwwp2b, Rab11fip4, Ddhd1, Otud3,
Pcdha8, Cplx1, Bzw1, Pcdha9, Corin, Msl3, C22ORF46, Cpne5, Rcc2, Rab10, Cxcl12, Frs2, Dda1, Prkacb, C16ORF95, Rd3, Znrf1, Mau2, Tfec, E2f5, TPD52L3, Gas7, Abr, Eif4e3, Rasgrp1,
Srd5a2, Otud4, Cdhr1, Tns1, Syap1, Hs3st2, Tspan14, Muc20
